Therapeutic Target Database, literature-reported target

Drugs by highest clinical status
Investigative: HBR-985 (inhibitor)

Function: This receptor is controlled by G proteins. Inward rectifier potassium channels are characterized by a greater tendency to allow potassium to flow into the cell rather than out of it. Their voltage dependence is regulated by the concentration of extracellular potassium; as external potassium is raised, the voltage range of the channel opening shifts to more positive voltages. The inward rectification is mainly due to the blockage of outward current by internal magnesium. Can be blocked by extracellular barium. Subunit of ATP-sensitive potassium channels (KATP). Can form cardiac and smooth muscle-type KATP channels with ABCC9. KCNJ11 forms the channel pore while ABCC9 is required for activation and regulation.
Class: Inward rectifier potassium channel
Synonyms: Potassium channel, inwardly rectifying, subfamily J, member 11; KCNJ11; KATP channel (Kir6.2/SUR2A); Inward rectifier K+ channel Kir6.2; IKATP
Gene: KCNJ11
Target: Inward rectifier potassium channel Kir6.2 (KCNJ11)
